Organism: Homo sapiens
Source: Harmonizome dataset CTD Gene-Chemical Interactions
Set type: chemical
Association: gene-chemical associations by manual literature curation
Measurement: association by literature curation

Genes (14):
CAPN1 CAPN2 CD38 CDKN1B IFNGR1 IRF1 MAPK1 MAPK3 RARA RB1 RXRA STAT1 STS TGM2

Gene list: Am 580
Link: http://ctdbase.org/detail.go?type=chem&acc=C068073
